Organism: Homo sapiens
Source: Harmonizome dataset Pathway Commons Protein-Protein Interactions
Set type: interacting protein
Association: protein-protein associations from low-throughput or high-throughput protein-protein interaction data
Measurement: association by data aggregation

Genes (1853):
A2M, AARS1, ABCE1, ABCF1, ABHD12, ABR, ACACA, ACADS, ACADVL, ACAP1, ACAP2, ACAT1, ACBD5, ACLY, ACO2, ACOT11, ACOT13, ACOT8, ACP1, ACP2, ACSL1, ACSL3, ACSL4, ACSL5, ACSM3,
ACTB, ACTBL2, ACTC1, ACTG1, ACTN1, ACTN4, ACTR2, ACTR3, ADAM10, ADAP1, ADD1, ADD3, ADGRE5, ADGRF5, ADNP, ADRB2, ADRM1, AFDN, AFG3L2, AGFG1, AGK, AGPAT5, AGPS, AGR2, AHCTF1,
AHCY, AHNAK, AHSG, AIDA, AIFM1, AIMP2, AIP, AK2, AKAP8, AKAP8L, AKR1C1, AKT1, AKT1S1, ALB, ALDH18A1, ALDH1B1, ALDH3A2, ALDOA, ALG1, ALKBH7, ALPI, ALYREF, ANKHD1, ANKRD11, ANP32B,
ANXA1, ANXA11, ANXA2, ANXA3, ANXA4, ANXA5, ANXA6, ANXA7, ANXA9, AP1B1, AP1G1, AP1M2, AP2A1, AP2A2, AP2B1, AP2M1, AP2S1, AP3D1, AP3S1, APEX1, APMAP, APOBEC3C, APOE, APRT, ARAP1,
ARCN1, ARF1, ARF3, ARF4, ARF5, ARF6, ARFGEF1, ARFGEF2, ARHGAP1, ARHGAP35, ARHGAP8, ARHGDIB, ARHGEF1, ARHGEF10L, ARL1, ARL2, ARL6IP1, ARL8A, ARL8B, ARPC3, ARPC4, ARSB, ASAH1, ASB4, ASNS,
ASPH, ASPSCR1, ASS1, ATAD3A, ATAD3B, ATF2, ATG5, ATG7, ATG9A, ATM, ATP1A1, ATP1B3, ATP2A2, ATP2A3, ATP2B4, ATP5F1A, ATP5F1B, ATP5F1C, ATP5F1D, ATP5MF, ATP5MG, ATP5MK, ATP5PB, ATP5PD, ATP5PF,
ATP5PO, ATP6AP1, ATP6V0A1, ATP6V0C, ATP6V0D1, ATP6V1A, ATP6V1B1, ATP6V1B2, ATP6V1C1, ATP6V1C2, ATP6V1D, ATP6V1E1, ATP6V1G1, ATP6V1H, ATP9A, ATR, ATXN10, ATXN2L, AUP1, AURKB, AXIN1, B2M, B3GAT3, B3GNT1, B4GALT1,
BAG2, BAG6, BANF1, BASP1, BAX, BAZ1A, BAZ1B, BCAP29, BCAP31, BCCIP, BCLAF1, BET1, BIN1, BLOC1S5, BLOC1S6, BLVRB, BMP2K, BOLA2, BPNT1, BRI3BP, BROX, BSG, BST2, BTD, BTN2A1,
BYSL, BZW1, BZW2, C11ORF48, C11orf68, C1QBP, C3, CAB39, CACYBP, CAD, CADPS2, CALM1, CALR, CALU, CAMK2G, CAND1, CANX, CAP1, CAPRIN1, CAPZA1, CAPZA2, CAPZB, CASK, CASP10, CBX3,
CCAR1, CCDC124, CCDC47, CCDC50, CCDC85C, CCDC9, CCNC, CCND1, CCT2, CCT3, CCT4, CCT5, CCT7, CD109, CD19, CD247, CD276, CD36, CD4, CD44, CD46, CD55, CD59, CD63, CD81,
CD9, CDC37, CDC42, CDC42BPB, CDC5L, CDCP1, CDH1, CDIPT, CDK1, CDK19, CDK4, CDK5, CEBPZ, CELF2, CENPV, CEPT1, CERS1, CFL1, CHCHD3, CHCHD6, CHD3, CHD4, CHMP1A, CHMP1B, CHMP2A,
CHMP2B, CHMP3, CHMP4B, CHMP5, CHP1, CIP2A, CISD2, CKAP5, CLASP1, CLCC1, CLIC1, CLIC2, CLIC5, CLN3, CLN5, CLNS1A, CLPB, CLPP, CLPTM1, CLPX, CLTA, CLTB, CLTC, CLU, CNBP,
CNN2, CNOT1, CNOT9, CNPY3, COASY, COBLL1, COG3, COG4, COL5A1, COLGALT1, COMMD3, COMMD5, COMT, COPA, COPB1, COPB2, COPE, COPG1, COPZ1, CORO1B, CORO1C, COX17, COX4I1, COX5A, COX6C,
COXFA4, CPM, CPNE1, CPNE3, CPSF6, CPSF7, CPT1A, CPT2, CRKL, CRTAP, CS, CSE1L, CSK, CSNK1A1, CSNK1A1L, CSNK2A1, CSNK2A2, CSNK2B, CSPG4, CST4, CSTA, CSTF1, CTNNA1, CTNNB1, CTNND1,
CTSD, CTSH, CTTN, CUL3, CYB5B, CYB5R3, CYC1, CYCS, CYFIP1, CYP51A1, CYTH1, CYTH2, CYTH3, DAAM1, DAB2, DAD1, DAG1, DBN1, DCTN2, DCTN3, DDB1, DDOST, DDX1, DDX17, DDX18,
DDX20, DDX21, DDX27, DDX39A, DDX39B, DDX3X, DDX3Y, DDX41, DDX42, DDX47, DDX5, DDX50, DDX54, DDX6, DECR1, DEK, DES, DGKK, DGKQ, DHCR7, DHRS7, DHRS7B, DHX15, DHX16, DHX30,
DHX33, DHX9, DIAPH1, DIDO1, DIMT1, DKC1, DLD, DNAH2, DNAJA1, DNAJA2, DNAJA4, DNAJB1, DNAJB11, DNAJB12, DNAJB2, DNAJB6, DNAJB8, DNAJC10, DNAJC11, DNAJC13, DNAJC5, DNAJC6, DNAJC7, DNASE2, DNM1L,
DNM2, DNMBP, DNMT1, DOCK1, DOCK5, DOCK6, DOCK8, DPM1, DPP7, DRG1, DSG1, DSG2, DST, DSTN, DTYMK, DUSP23, DUSP3, DYNC1H1, DYNC1I2, DYNC1LI1, DYNC1LI2, E2F1, E2F3, ECE1, ECPAS,
ECSIT, EDC4, EEF1A1, EEF1B2, EEF1D, EEF1E1, EEF1G, EEF2, EFTUD2, EGFR, EHD1, EHD4, EIF2B1, EIF2B2, EIF2B3, EIF2B4, EIF2B5, EIF2D, EIF2S1, EIF2S3, EIF3B, EIF3C, EIF3F, EIF3K, EIF3M,
EIF4A1, EIF4A3, EIF4G1, EIF4G3, EIF4H, EIF5, EIF5A, EIF5B, EIF6, ELAVL1, ELMO3, ELOB, ELOC, EMC1, EMD, EMG1, ENG, ENO1, ENOX2, EP400, EPB41, EPB41L1, EPB41L2, EPB41L5, EPCAM,
EPHA2, EPHX1, EPN1, EPPK1, EPRS1, EPS15, EPS15L1, EPS8, EPS8L2, EPS8L3, ERAP1, ERBB2, ERGIC1, ERGIC3, ERLIN1, ERLIN2, ERO1A, ERP29, ERRFI1, ESD, ESR1, ESYT1, ESYT2, ETHE1, EWSR1,
EXOC1, EXOC2, EXOC3, EXOC4, EXOC5, EXOC6, EXOC7, EXOC8, EXOSC10, EYS, EZR, FAF2, FAM162A, FAM186B, FANCD2, FANCI, FAR1, FAR2, FARSB, FASN, FAU, FBN1, FBXO6, FCHO2, FCSK,
FDFT1, FEN1, FERMT3, FGD4, FH, FKBP10, FKBP4, FKBP8, FKBP9, FLNA, FLNB, FLNC, FLOT1, FLOT2, FMR1, FN1, FNBP1L, FNTA, FOLR1, FRMPD3, FSCN1, FTH1, FTSJ3, FUBP1, FUS,
G3BP1, G3BP2, G6PD, GAA, GABARAP, GALE, GALK1, GANAB, GAPDH, GAR1, GART, GBA1, GBF1, GCN1, GDI2, GDPD1, GET3, GGH, GID8, GIGYF1, GIGYF2, GLMP, GLRX3, GLS, GLUD1,
GLUD2, GLYR1, GMPS, GNA11, GNAI1, GNAI2, GNAI3, GNAS, GNB1, GNB1L, GNB2, GNB3, GNB4, GNL2, GNL3, GNPAT, GNS, GOLGA2, GOLGA7, GOLIM4, GOLPH3, GOPC, GOSR1, GOSR2, GOT2,
GP1BB, GPA33, GPAM, GPAT4, GPD2, GPI, GPRC5A, GRB2, GRIPAP1, GRPEL1, GSK3B, GSN, GSTK1, GSTO1, GSTP1, GTF3C3, GTF3C5, GTPBP2, GTPBP4, GUSB, H1-10, H1-5, H2AC1, H2AX, H2AZ2,
H2BC11, H2BC12L, H4C6, HACD3, HADHA, HADHB, HAX1, HBA2, HBG1, HBZ, HCFC1, HDAC1, HDAC2, HDAC5, HEATR1, HECTD1, HELLS, HEXA, HFE, HGS, HIP1, HK1, HK2, HLA-A, HLA-B,
HLA-C, HLA-DRB1, HLA-H, HLTF, HM13, HMGA1, HMGB1, HMGB2, HNF1A, HNRNPA0, HNRNPA1, HNRNPA1L2, HNRNPA2B1, HNRNPA3, HNRNPAB, HNRNPD, HNRNPDL, HNRNPF, HNRNPH1, HNRNPH2, HNRNPK, HNRNPM, HNRNPR, HNRNPU, HNRNPUL1,
HOOK1, HP1BP3, HSD17B12, HSD17B4, HSDL2, HSP90AA1, HSP90AB1, HSP90B1, HSPA13, HSPA1B, HSPA1L, HSPA5, HSPA6, HSPA8, HSPA9, HSPB1, HSPBP1, HSPD1, HSPE1, HSPG2, HSPH1, HTT, HUWE1, HYOU1, IARS1,
IDI1, IFRD1, IGF2BP2, IGF2BP3, IGF2R, IGLL1, IGSF8, IKBKE, ILF2, ILF3, ILK, ILKAP, IMMT, IMPA1, IMPDH2, INTS1, INTS3, INTS5, INTS6, IPCEF1, IPO4, IPO5, IPO7, IPO8, IQGAP1,
IQGAP2, IQGAP3, IRAK1, IRS4, IST1, ITGA2, ITGA3, ITGA4, ITGA5, ITGA6, ITGAV, ITGB1, ITGB4, ITGB5, ITSN2, IWS1, JAK1, JCHAIN, JUP, KANK2, KARS1, KAT2A, KCNA3, KCNA5, KDELR2,
KDM1A, KHDRBS1, KIDINS220, KIF1A, KIF20B, KIF2A, KIF4A, KIF5B, KIFC1, KLC1, KLC2, KLC4, KLHDC2, KPNA2, KPNB1, KRAS, KRT1, KRT10, KRT14, KRT18, KRT2, KRT31, KRT5, KRT7, KRT8,
KRT9, KRTCAP2, L1CAM, L3MBTL3, LACTB, LAMA5, LAMC1, LAMP1, LAMP2, LAMTOR1, LAPTM4A, LAPTM4B, LARP1, LARP4, LASP1, LBR, LCP1, LDHA, LDHB, LETM1, LGALS1, LGALS3, LGALS3BP, LGALS4, LGALS7B,
LGMN, LGR4, LGR5, LIN7C, LLGL2, LMAN1, LMAN2, LMBR1, LMNA, LMNB1, LMO7, LNPEP, LONP1, LPCAT1, LPCAT2, LRBA, LRCH4, LRP10, LRPPRC, LRRC59, LSM12, LUC7L3, LUZP2, LYAR, LYPLA1,
LYPLA2, LYPLAL1, M6PR, MACF1, MACROD1, MAD2L1, MAIP1, MAN2B1, MAP2K3, MAP2K4, MAP4, MAPK1, MAPK14, MAPK3, MAPK7, MAPK8, MAPK8IP3, MAPKAPK2, MAPKAPK3, MAPRE1, MARCHF1, MARCHF8, MARCKS, MARCKSL1, MARK2,
MARS1, MATR3, MCAM, MCC, MCM2, MCM3, MCM4, MCM6, MDH2, MDM2, MDN1, MED12, MED13, MED13L, MED14, MED15, MED16, MED17, MED20, MED23, MED24, MED25, MED26, MED27, MED29,
MED4, MED8, MED9, MGST1, MIDEAS, MIF, MITD1, MKI67, MLF2, MLLT11, MME, MMS19, MOGS, MON2, MOSPD2, MPP1, MPZL1, MRPL13, MRPL43, MRPS23, MRPS28, MRPS34, MRPS6, MRPS9, MRTO4,
MSH2, MSH6, MSI2, MSN, MTA2, MTDH, MTOR, MTREX, MTX1, MUC13, MVP, MX1, MYBBP1A, MYDGF, MYH10, MYH14, MYH9, MYL12A, MYL12B, MYL4, MYL6, MYL6B, MYO18A, MYO1A, MYO1B,
MYO1C, MYO1D, MYO1E, MYO1G, MYO3B, MYO6, MYO7B, MYOF, NAA15, NAA38, NACA, NACA4P, NAP1L1, NAPA, NAPG, NARS1, NAT10, NCAPG, NCBP1, NCCRP1, NCEH1, NCLN, NCSTN, NDUFA13, NDUFA2,
NDUFA5, NDUFA8, NDUFA9, NDUFAF3, NDUFAF4, NDUFS1, NDUFS2, NDUFS3, NDUFS7, NDUFV2, NECAP2, NHP2, NIBAN2, NIPSNAP1, NIPSNAP2, NLRX1, NME1, NME2P1, NOC2L, NOLC1, NOMO1, NOMO3, NONO, NOP2, NOP56,
NOP58, NOTCH3, NPC1, NPLOC4, NPM1, NRAS, NRBP1, NSDHL, NSF, NSMCE3, NTPCR, NUCLEOLIN, NUDC, NUDT4, NUMA1, NUP153, NUP155, NUP188, NUP205, NUP210, NUP50, NUP93, NUP98, OAT, OLA1,
OPTN, OSBP, OSBPL10, OSBPL8, P3H1, P4HA1, P4HB, P4HTM, PA2G4, PABPC1, PAFAH1B2, PAFAH1B3, PAICS, PARP1, PCBP1, PCBP2, PCLO, PCM1, PCNA, PCYOX1, PDAP1, PDCD10, PDCD4, PDCD5, PDCD6,
PDCD6IP, PDHA1, PDHB, PDIA3, PDIA4, PDIA6, PDLIM5, PDS5A, PDS5B, PDZD8, PELP1, PES1, PFDN2, PFKL, PFKP, PFN1, PGAM1, PGAM5, PGAP1, PGK1, PGRMC1, PGRMC2, PHACTR4, PHB1, PHB2,
PHF5A, PHGDH, PHLDB1, PI4KA, PICALM, PIGR, PIGS, PIGT, PIK3C2B, PIK3R1, PIKFYVE, PIN1, PIP, PITPNA, PITPNB, PKDREJ, PKM, PKN2, PKP2, PKP4, PLA2G15, PLA2G4A, PLA2G4B, PLAA, PLBD1,
PLCB3, PLEC, PLEK2, PLEKHA2, PLEKHA5, PLEKHA7, PLEKHF2, PLEKHG3, PLEKHH1, PLIN3, PLLP, PLOD1, PLOD2, PLOD3, PLS1, PLXNB2, PMM1, PMVK, PNKD, PNP, PODXL2, POF1B, POFUT4, POLDIP2, POLG,
POLR1C, POLR2A, POLR2B, POLR2C, POLR2H, POP1, POTEE, PPFIA3, PPIA, PPIB, PPID, PPIF, PPIH, PPL, PPM1A, PPP1CA, PPP1CB, PPP1CC, PPP1R7, PPP1R9B, PPP2CA, PPP2CB, PPP2R1A, PPP2R1B, PPP2R2A,
PPP2R5C, PPP4R3A, PPP5C, PPP6C, PPT1, PRAF2, PRDX1, PRDX3, PRDX5, PRDX6, PRKAB1, PRKAG1, PRKAR2A, PRKCA, PRKCB, PRKCD, PRKDC, PRKN, PRMT1, PRMT5, PROCR, PRP4K, PRPF19, PRPF4, PRPF8,
PRPS2, PSAP, PSEN1, PSIP1, PSMA2, PSMA3, PSMA4, PSMA5, PSMA6, PSMA7, PSMB1, PSMB2, PSMB3, PSMB5, PSMB6, PSMC5, PSMC6, PSMD11, PSMD12, PSMD13, PSMD2, PSMD3, PSMD6, PSMD9, PSME3,
PSMG1, PSMG2, PTGES2, PTGES3, PTGFRN, PTK2, PTOV1, PTP4A1, PTPN1, PTPN11, PTPN9, PTRH2, PTTG1IP, PUF60, PXK, PYCR2, QARS, QKI, RAB10, RAB11A, RAB11B, RAB12, RAB13, RAB14, RAB15,
RAB17, RAB18, RAB19, RAB1A, RAB1B, RAB21, RAB22A, RAB23, RAB2A, RAB2B, RAB33B, RAB35, RAB3GAP1, RAB43, RAB4A, RAB5A, RAB5B, RAB5C, RAB6A, RAB7A, RAB8A, RAB9A, RABAC1, RABEP1, RABL3,
RABL6, RAC1, RAC2, RACGAP1, RACK1, RAD23A, RAD23B, RAE1, RAI14, RALA, RALB, RALY, RAN, RANBP1, RANBP17, RANBP9, RANGAP1, RAP1A, RAP1B, RAP1GDS1, RAP2B, RAPGEF4, RASL11A, RB1, RBBP4,
RBBP7, RBM12, RBM14, RBM28, RBM39, RBMX, RBSN, RBX1, RCC1, RCC2, RCN1, RCN2, RDH11, RDH13, RDX, REPS1, RFC1, RFC3, RFT1, RHEB, RHOA, RHOB, RHOC, RHOT1, RHOT2,
RIF1, RIGI, RIMS1, RINT1, RMND1, RNF2, RNH1, RPA1, RPA2, RPA3, RPL10, RPL10A, RPL11, RPL12, RPL13, RPL13A, RPL14, RPL15, RPL17, RPL18, RPL18A, RPL19, RPL21, RPL22, RPL23,
RPL23A, RPL24, RPL26, RPL27, RPL27A, RPL28, RPL29, RPL3, RPL31, RPL32, RPL35, RPL36, RPL36A, RPL36AL, RPL37A, RPL38, RPL4, RPL5, RPL6, RPL7, RPL7A, RPL8, RPLP0, RPLP1, RPLP2,
RPN1, RPN2, RPS10, RPS12, RPS13, RPS14, RPS15, RPS15A, RPS16, RPS18, RPS19, RPS2, RPS20, RPS23, RPS24, RPS25, RPS26, RPS27, RPS27L, RPS28, RPS3, RPS3A, RPS4X, RPS6, RPS6KA5,
RPS7, RPS8, RPS9, RPSA, RRAS, RRAS2, RRP12, RRP1B, RSF1, RSL1D1, RSU1, RTCB, RTN3, RTN4, RTRAF, RUVBL1, RUVBL2, RYK, S100A10, S100A11, S100A14, S100A16, S100A2, S100A7, S100A8,
SACM1L, SAR1A, SAR1B, SARNP, SARS1, SART3, SCAMP1, SCAMP2, SCAMP3, SCAP, SCARB1, SCARB2, SCCPDH, SCD, SCFD1, SCFD2, SCO2, SCP2, SCRIB, SCYL2, SDCBP, SDF4, SDHA, SEC22B, SEC23A,
SEC23B, SEC24C, SEC31A, SEC61A1, SEC61B, SEL1L, SELENBP1, SEPTIN10, SEPTIN11, SEPTIN14, SEPTIN2, SEPTIN7, SEPTIN8, SEPTIN9, SERBP1, SERPINA1, SERPINA3, SERPINB4, SERPINH1, SET, SETD3, SF1, SF3A3, SF3B1, SF3B3,
SFMBT1, SFN, SFPQ, SFT2D3, SFXN1, SGK3, SGPL1, SGSH, SH3BP4, SH3GL2, SHB, SHMT2, SHOC2, SIAE, SIGMAR1, SIPA1, SKP1, SLC16A1, SLC16A3, SLC1A5, SLC25A1, SLC25A10, SLC25A11, SLC25A12, SLC25A13,
SLC25A18, SLC25A24, SLC25A3, SLC25A33, SLC25A4, SLC25A5, SLC25A6, SLC27A4, SLC2A1, SLC2A14, SLC2A3, SLC30A9, SLC35F6, SLC37A4, SLC39A7, SLC3A2, SLC44A1, SLC7A1, SLC7A5, SLIRP, SMAD2, SMAD4, SMAP2, SMARCA1, SMARCA4,
SMC1A, SMC2, SMC3, SMC4, SMCHD1, SMPD4, SNAP23, SNAP29, SNAPIN, SND1, SNF8, SNPH, SNRNP70, SNRPA, SNRPA1, SNRPB, SNRPD1, SNRPD3, SNRPE, SNRPF, SNU13, SNX1, SNX12, SNX13, SNX14,
SNX2, SNX3, SNX4, SNX5, SP1, SPAG5, SPECC1L, SPPL2A, SPPL2B, SPTAN1, SPTBN1, SPTBN4, SPTLC1, SPTLC2, SQOR, SRI, SRM, SRP14, SRP54, SRP68, SRP72, SRP9, SRPK1, SRPK2, SRPRB,
SRRM1, SRRM2, SRSF1, SRSF2, SRSF3, SRSF5, SRSF6, SRSF7, SRSF9, SSB, SSBP1, SSR1, SSR3, SSR4, SSRP1, ST13, STAG1, STAM, STAMBPL1, STARD10, STARD5, STAT1, STAT2, STAT3, STAT5B,
STAU1, STEAP3, STIP1, STOM, STOML2, STON2, STRAP, STT3A, STT3B, STUB1, STX12, STX16, STX17, STX18, STX3, STX4, STX5, STX8, STXBP2, STXBP3, STXBP5, SUB1, SUCLA2, SUMF1, SUMO2,
SUN2, SUPT16H, SUPT5H, SV2A, SVIP, SWAP70, SYK, SYNCRIP, SYNE2, SYNGR1, SYNGR2, SYNJ2BP, TACSTD2, TAF1, TAGLN2, TALDO1, TAP1, TAP2, TARS1, TARS2, TBC1D14, TBC1D15, TBC1D4, TBCD, TBL2,
TCERG1, TCF7L2, TCOF1, TCP1, TEC, TECR, TF, TFAM, TGM2, THEM6, THOC2, THRAP3, TIA1, TIMM10, TIMM21, TIMM23, TIMM50, TIMM9, TJP1, TJP2, TK1, TKFC, TKT, TLN1, TLN2,
TM9SF1, TM9SF2, TM9SF4, TMED10, TMED2, TMED9, TMEM109, TMEM161A, TMEM192, TMEM205, TMEM33, TMOD2, TMOD3, TMPO, TMX1, TMX3, TNFAIP2, TNFAIP8, TNPO1, TNPO2, TNPO3, TNS2, TNXB, TOM1, TOMM22,
TOMM34, TOMM70, TOP1, TOP2A, TOP2B, TOR1AIP1, TP53, TP53BP2, TPBG, TPD52, TPD52L2, TPI1, TPM1, TPM3, TPM4, TPP1, TPR, TPX2, TRAF6, TRAFD1, TRAP1, TRAPPC3, TRAPPC4, TREML2, TRIM23,
TRIM24, TRIM28, TRIP12, TRIP13, TRRAP, TSPAN14, TSPAN8, TSPAN9, TSPEAR, TTC1, TTC39B, TTC9C, TTI1, TTLL12, TUBA1B, TUBA1C, TUBB, TUBB2A, TUBB3, TUBB4A, TUBB4B, TUBB6, TUFM, TXLNA, TXLNG,
TXN, TXNDC15, TXNDC5, TYMS, U2AF1, U2AF2, U2SURP, UBA1, UBA52, UBAP2L, UBASH3B, UBB, UBC, UBE2C, UBE2L3, UBE2M, UBE2N, UBE2NL, UBE2O, UBE3C, UBL5, UBQLN1, UBQLN2, UBR4, UBTF,
UBXN1, UCHL3, UCK2, UFL1, UHRF1, ULK1, ULK3, UNC45A, UNC93B1, UPF1, UQCRC1, UQCRC2, URGCP, USE1, USH1C, USO1, USP15, USP39, USP7, USP8, USP9X, UTP18, UTP3, VAC14, VAMP3,
VAMP7, VAMP8, VAPA, VAPB, VASP, VAT1, VAV2, VCAM1, VCL, VCP, VDAC1, VDAC2, VDAC3, VIM, VIPAS39, VPS13D, VPS16, VPS18, VPS25, VPS26A, VPS28, VPS29, VPS33A, VPS33B, VPS35,
VPS36, VPS37B, VPS37C, VPS4A, VPS4B, VPS51, VSNL1, VTA1, VTI1A, VTI1B, VTN, WASF2, WASHC2A, WASHC4, WASL, WDR18, WDR36, WNK1, WRN, WRNIP1, XPO1, XPO4, XPO5, XPO7, XPOT,
XRCC5, XRCC6, YARS1, YBX1, YBX3, YES1, YME1L1, YTHDF2, YWHAB, YWHAE, YWHAG, YWHAH, YWHAQ, YWHAZ, ZBED4, ZC3H11A, ZC3H15, ZFPL1, ZFYVE1, ZMPSTE24, ZNF148, ZNF300, ZNF512B, ZNG1F, ZW10,
ZWILCH, ZWINT, ZYX

Gene list: TFRC
transferrin receptor.  (NCBI Entrez Gene Database, 7037)
Link: http://www.ncbi.nlm.nih.gov/gene/7037
